# aspartic endopeptidase activity, intramembrane cleaving

Organism: Rattus norvegicus
Source: Gene Ontology annotations
Aspect: molecular function
Evidence codes: IBA biological aspect of ancestor; IEA electronic annotation; ISO sequence orthology; ISS sequence or structural similarity

Catalysis of the hydrolysis of nonterminal peptide bonds in a polypeptide chain, occurring within a membrane.

Genes annotated directly (8):
- Psen2 (presenilin 2): enables, IEA; ISS; IBA; ISO
- Sppl2a (signal peptide peptidase-like 2A): enables, IEA; ISO
- Ncstn (nicastrin): contributes to, IEA; ISO
- Sppl3 (signal peptide peptidase like 3): enables, IEA; ISO
- Hm13 (histocompatibility minor 13): enables, IEA; ISO
- Sppl2b (signal peptide peptidase-like 2B): enables, IBA; ISO
- Psen1 (presenilin 1): contributes to, ISO | enables, IEA; ISS; IBA; ISO
- Sppl2c (signal peptide peptidase like 2C): enables, IEA; IBA; ISO

Shown not to apply (1):
- Sppl2b : enables, ISS; ISO

Identifier: GO:0042500
Parent terms: is a aspartic-type endopeptidase activity
